Organism: Dictyostelium discoideum
Source: Gene Ontology annotations
Aspect: molecular function
Evidence codes: IBA biological aspect of ancestor

Genes annotated directly (2):
- DDB_G0277515 (xanthine/uracil permease family protein): enables, IBA
- DDB_G0285299 (xanthine/uracil permease family protein): enables, IBA

GO term: uracil:monoatomic cation symporter activity
Enables the transfer of a solute or solutes from one side of a membrane to the other according to the reaction: uracil(out) + cation(out) = uracil(in) + cation(in).
Identifier: GO:0015505
Parent terms: is a uracil transmembrane transporter activity; is a nucleobase:monoatomic cation symporter activity
